# THERAPEUTIC GONADOTROPIN

Organism: Homo sapiens
Source: Harmonizome dataset DGIdb Drug Targets 2026
Set type: drug
Association: protein-drug associations by data aggregation and curation
Measurement: association by data aggregation

Genes (7):
- SERPINB3 (serpin family B member 3)
- S100A10 (S100 calcium binding protein A10)
- MDH2 (malate dehydrogenase 2)
- AMH (anti-Mullerian hormone)
- MAPK10 (mitogen-activated protein kinase 10)
- BDNF (brain derived neurotrophic factor)
- PIK3CG (phosphatidylinositol-4,5-bisphosphate 3-kinase catalytic subunit gamma)

Link: https://dgidb.org/results?searchType=drug&searchTerms=THERAPEUTIC GONADOTROPIN
